Organism: Rattus norvegicus
Source: Gene Ontology annotations
Aspect: molecular function
Evidence codes: ISO sequence orthology

Genes annotated directly (1):
- Ramp1 (receptor activity modifying protein 1): enables, ISO

GO term: calcitonin gene-related peptide binding
Binding to calcitonin gene-related peptide (CGRP).
Identifier: GO:1990407
Synonyms: calcitonin-gene-related peptide binding; calcitonin-gene-related polypeptide binding; CGRP polypeptide binding
Parent terms: is a calcitonin family binding
